Organism: Homo sapiens
Source: Enrichr library GO Biological Process 2026
Set type: genes annotated to a Gene Ontology biological process
Resource: http://www.geneontology.org/

Genes (20):
ABCA2, ABCA8, CERS5, CERT1, DEGS1, ENPP7, KDSR, OSBP, SAMD8, SGMS1, SGMS2, SMPD1, SMPD2, SMPD3, SMPD4, SMPDL3A, SPTLC1, SPTLC2, SPTSSA, VAPA

Gene list: Sphingomyelin Metabolic Process (GO:0006684)
